Set: PMC7339546-12915 2020 793 MOESM2 ESM.xlsx-Table S12-Table S12 Common Twin Genes In One HMR Core Region Between Cattle And Human NR4A1
Species: Homo sapiens
Database: Enrichr library Rummagene transcription factors
Study: PMC7339546
Set type: gene sets mined from supplementary tables of open-access papers
Resource: https://rummagene.com/

Genes (509):
DHRS1, INVS, XPNPEP3, KCTD21, ARMC10, ZFYVE28, RNMT, METTL15P1, PDCD11, SGTB, TPCN1, SFXN2, NIF3L1, AKR7A2, UBR7, ALYREF, DPCD, PRMT7, ARFRP1, GALNT6, GSKIP, MRPS27, PRIMPOL, DERL2, DZIP3,
AP4B1, NUP88, BYSL, AURKA, PROSER1, SLC38A6, WDR77, RNF40, PARPBP, SNRNP40, GATC, PDCD10, RPS6KB1, ZNF189, KIF20A, QTRT2, ARSK, AKR7A3, THAP2, DNAAF1, NUP188, ZNF276, MBTD1, KIN, RAD9B,
ZBTB1, COQ6, MBD4, NDUFS3, CNOT7, FASTKD3, MRM2, DDX42, PUS7L, PIGW, ACO2, MORN2, CUTC, COX4I1, PNO1, PPME1, UBTD1, SASS6, RGS19, STXBP4, CARF, KIAA0586, ZDHHC16, MRPL27, PTCD1,
PRCP, SLC5A6, ACADSB, PACRG, SLF1, NDUFB3, PIBF1, SPATA33, SPCS2, CIRSR, VPS26B, SIRAL1, RAD1, EIF2S1, TDP2, NAT9, FUBP1, PHKB, DHX29, ZCRB1, DRAM2, RRP9, XRCC6, GTF2E1, TMEM129,
TADA3, MAPDA, HSPA14, GGPS1, SLC31A1, TEPSIN, TFB2M, CCS, HPS5, PSMB9, BORA, CIAO1, ZNF473, GDPGP1, KLC4, TNFAIP1, RPN2, EXTL2, DTX3L, CHTF18, GPATCH11, RSF1, PET100, TUBG1, FAM53C,
JMJD6, GLOD4, SPATA17, OXNAD1, MRPS12, REXO5, ASTE1, ZCWPW2, ORMDL1, GART, ACAD8, ZSWIM9, SGSH, BCL2L12, POLE, TOP3A, MTERF3, POLR1A, DOCK4, METTL15, CAMKMT, PEG10, GAK, ENOPH1, SUGP2,
USB1, RNF115, SUGP1, WRN, CPSF2, AHSA1, BCKDHA, KATNIP, TTC23, CAGE1, URB2, ORC6, RPS27A, ACAP3, APLF, HSCB, NFYA, CHCHD7, PBRM1, SDHAF2, MRPL47, MRPL51, BRD9, RMI1, RHOQ,
IQCH, KBTBD3, MRRF, TMEM116, FOXM1, MFSD8, BTD, FAM216A, POFUT1, ANKRA2, ZFYVE21, MDH1, EIF2B4, LRRC41, SREK1IP1, INTS11, CEP44, TGS1, SLC9D1, AIMP2, AGPAT1, ZFPL1, ODR4, CCDC121, CDCA2,
TBCK, SNRNP25, NOP14, PSMA7, GPR137, FCF1, ZNF654, POLH, OSTF1, CNOT9, DNAI1, LZIC, LYAR, NUDT6, DARS2, RNF214, ANAPC13, SDF4, CCT6B, POLR3G, SMPD4, CUL4A, CNTD1, EAF2, STK36,
NUSAP1, TPGS2, CCDC142, TMEM198, OSGEP, MRPL10, TMEM53, ACAD11, EMC10, NKIRAS1, GLMN, TBC1D22B, ISCA2, YBEY, HNRNPA2B1, BAG4, NUDT21, EMC1, MORN5, ATP6V1A, EEF1B2, PFDN2, MPLKIP, TSLIG1, RRP8,
BLZF1, GFM2, TMEM8B, PRELID1, INTS7, TXNL4B, VMP1, COQ4, CRELD2, CCDC82, PSMA2, TPMT, GNPTG, NCAPH2, ATP5PF, PHB2, MPC2, HARS2, ADAM9, FASTKD2, GGA3, GNL1, THNSL1, PPIL6, POLR2B,
MTBP, ORC1, COL4A2, DNAAF19, TADA2B, RETSAT, PAFAH1B3, SUPT7L, HMMR, ZSWIM7, TMEM138, HAUS8, NPRL2, PIGX, ANKS1A, DCTN5, NOXA1, SLC39A9, MASTL, MDH2, CHCHD4, PSME2, METTL1, RWDD2A, ALG11,
PPM1N, MOB3A, TIMM29, JKAMP, GTF3C4, TAF6, ADPRM, WASF1, IFT80, TMTC3, LYSMD1, MUTYH, ELP5, INTS12, LNP1, FAM227B, SEC61B, RRP1B, CYB5D2, FBXO15, LONP1, GPANK1, AP3S1, PRORP, MPST,
MORN1, XRCC4, INCA1, RAB2B, MGME1, DUOXA1, GPALPP1, ATPAF2, RBM48, SWT1, CCDC159, SARNP, BZW2, LRSAM1, ZNF646, CENPX, TRAPPC11, IGHMBP2, DNAI7, STK16, MCM8, APAF1, HAUS2, SLC25A32, ANKIB1,
VMA12, TSC2, COL4A3, RSRC2, SLC39A6, TUBE1, PARD6A, CBY1, SLC25A40, GUCD1, ZNF408, TIGD4, BCCIP, MRPS11, RPRD1B, SLC35A5, RTN4IP1, COPE, TERF2IP, KIAA0319L, BROX, CRYZL1, SHLD2, RFNG, ATM,
HNRNPH3, RPA1, CEP95, CXCL16, MFAP3, SNAP29, SHOC2, CEP104, CCDC163, CHP1, ISG20L2, NSL1, GTF2H5, CCNK, VTI1A, RSPRY1, ERCC8, TKFC, XPC, MSH3, MCM4, NDUFAF7, TBC1D17, SDHD, TXNDC12,
LINS1, GSTZ1, COQ9, WASHC5, LYRM1, NCBP1, NHLRC2, AUP1, FAM149B1, PRKCSH, TXNDC16, AKAP3, PCED1A, ATG13, PRPF40A, ACBD4, AP5M1, NSUN2, ANKRD49, DNTTIP1, PPIP5K2, BOP1, AKR7L, IPMK, RECQL,
RIDA, GDAP2, WDR62, PDHX, CCDC157, PEX13, STRADB, FKRP, SELENOF, METTL25, NDC80, CTNS, TMEM60, LIN52, CCDC127, RECQL4, RECQL5, SAXO2, PMPCA, MRPL30, KIF9, CRYZ, EIF5B, FAHD1, PDAP1,
EPM2AIP1, BHMT2, RGP1, MCM7, PLAA, LMBRD2, PRR11, NIP7, HMG20A, TMED5, PRPF4, TUBGCP2, PSMD13, FAM76B, ANAPC16, ZDHHC3, ZGRF1, ALG5, UNC50, SOCS4, EEF1D, EIF2B1, RARS2, ELP4, DEAF1,
LYRM4, GPBP1L1, BAP1, AK9, MMAB, LIAS, MPHOSPH10, ARV1, CYB5R5, PPP1R7, SLIRP, DCPH1, SRRD, GANC, INTS13, ARL16, ITGB3BP, SMC6, QPCTL, DDX51, KIAA0753, PSMC5, FTO, FBXO45, NDUFAF5,
CRIPT, POLR3F, COPA, CCDC51, FAAP24, ZFYVE19, RITA1, FOXRED1, SUPT6H
